Organism: Homo sapiens
Source: Enrichr library Rummagene signatures
Set type: gene sets mined from supplementary tables of open-access papers
Resource: https://rummagene.com/

Labelled up (306):
ABCA8, ABCB10, ACLY, ACVR1, ACVRL1, ADAMTS9, ADCY3, ADGRL2, ADM, AHNAK, AHSP, ALAS2, ALDH1A1, ALDH9A1, ALPL, AMMECR1, ANGPTL2, ANGPTL4, ANTXR1, ANXA2, ANXA2P2, ANXA5, APOE, ARHGEF10, ATP1B3,
ATP7B, ATP9A, B2M, B3GALNT1, BEX1, BEX2, BGN, BLVRA, BMP5, BST2, C1QTNF1, C1S, C7, CA1, CA2, CALD1, CAVIN1, CBLN2, CCN2, CCNB1, CCND3, CCNE1, CD151, CD36, CD81,
CDH1, CDH11, CEACAM1, CEACAM5, CEACAM6, CEACAM7, CEBPB, CEMIP2, CFD, CFH, CFLAR, CHCHD4, CHST15, CLEC2D, CNN2, CNOT11, CNTNAP2, COL4A1, COL5A1, COL6A3, COQ8A, CPVL, CRH, CRLS1, CTSG,
CTSK, CXCL12, CXCL16, CYP1B1, CYP4X1, DBN1, DCN, DDX1, DDX21, DDX52, DEGS1, DEK, DEPP1, DIPK1C, DPYSL3, DUSP1, DUSP22, EBF3, EBNA1BP2, ECHDC2, ECM2, EFEMP2, EFNA1, EGFLAM, EGR1,
EIF4B, ELANE, ENPP2, EPAS1, ERRFI1, ESM1, ETS1, EVL, EYA1, FBLN1, FCRLA, FGFR3, FHL1, FLNB, FMO2, FMO3, FOS, FOSB, FOXC1, FRZB, FST, FSTL1, GART, GAS6, GASK1B,
GHR, GLDN, GLG1, GMDS, GNS, GPM6B, GPR88, GTPBP4, GYPC, HAGH, HBA1, HBA2, HBB, HBD, HBE1, HBG1, HBG2, HNMT, HP, HPR, HSPA4, HSPA5, IFITM1, IFITM2, IFITM3,
IFNGR2, IGFBP3, IGFBP5, IL11RA, IL1R1, IRF8, IRX3, ITGB2, ITGB5, JAM3, JUN, KLF2, KLHL8, LAMA4, LAMC1, LEPR, LHFPL6, LPL, LPP, LTBP2, LUM, LYZ, MAP7, MARCKS, MCM10,
MED22, MGST2, MME, MPO, MRPL3, MRPS6, MS4A3, MX1, MX2, MYB, MYOM1, NCOA7, NDN, NFE2, NFKBIZ, NOTCH3, NRP1, NTRK2, NUCB1, OLFML3, P3H2, PALLD, PAM, PCDH18, PDGFRA,
PDGFRB, PIK3R1, PLEKHS1, PLPP3, PMP22, PPARG, PRSS23, PSG1, PSG3, PSG4, PSG6, PSG7, PSG8, PSG9, PSMB10, PSMD6, PTGDS, PTP4A2, PTPRM, PXDN, R3HDM1, RAB10, RAB31, RAI14, RAN,
RASD1, RCN1, RFC4, RFC5, RFTN1, RGCC, RGL1, RHBDF1, RNASE2, RNASE3, RNF150, RPL15, RPP40, RPS29, RRAGD, RSPO1, RXRA, SCARB2, SELENOP, SEPHS1, SEPTIN4, SEPTIN9, SH3PXD2A, SIDT2, SLC11A2,
SLC1A3, SLC27A3, SLC2A10, SLC41A3, SLC44A2, SLC7A1, SLC7A10, SLIT2, SPARC, SPARCL1, SPP1, SPRY1, SPTA1, SQSTM1, SRGN, SRPX, STARD8, STAT2, STRADB, SUZ12, SVEP1, SYDE1, TF, TFRC, TGFBI,
TGFBR2, TGFBR3, TIMP2, TMEM119, TMEM14B, TMEM14C, TMEM14DP, TMEM14EP, TMEM98, TNC, TNFRSF19, TNFRSF1A, TNS3, TPM2, TPST1, TSKU, TSPAN17, TSPAN9, TXNIP, UBAC1, UNG, VASN, VCAM1, VCAN, VCL,
VEGFC, VIM, WFS1, YBX1, YBX3, ZFP36

Set: PMC4264066-mmc2.xlsx-Sheet1-Table S1 Related To Figure 1 Up- And Down- Regulated Genes In
Study: PMC4264066
